# benzoate-CoA ligase activity

Organism: Arabidopsis thaliana
Source: Gene Ontology annotations
Aspect: molecular function
Evidence codes: IDA direct assay; IEA electronic annotation

Catalysis of the reaction: ATP + benzoate + CoA = AMP + benzoyl-CoA + diphosphate.

Genes annotated directly (1):
- BZO1 (benzoyloxyglucosinolate 1): enables, IDA PMID:17651367; IEA

Identifier: GO:0018858
Parent terms: is a CoA-ligase activity
